GO term: kinocilium
Species: Danio rerio
Database: Gene Ontology annotations
Description: A nonmotile primary cilium that is found at the apical surface of auditory receptor cells. The kinocilium is surrounded by actin-based stereocilia.
Identifier: GO:0060091
Parent terms: is a neuron projection; is a 9+2 non-motile cilium; part of stereocilium bundle; part of organelle
Child terms with annotated genes: kinociliary basal body (1)
Aspect: cellular component
Evidence codes: IDA direct assay; IEA electronic annotation

Genes annotated directly (4):
- cdc14aa (cell division cycle 14Aa): located in, IEA
- rsph9 (radial spoke head component 9): located in, IDA PMID:27687975; IEA
- cdc14b (cell division cycle 14B): located in, IEA
- cdc14ab (cell division cycle 14Ab): located in, IEA

Further genes annotated to more specific terms (1):
mkks
